Gene set: Embryonal carcinoma
Species: Homo sapiens
Database: Enrichr library Rare Diseases AutoRIF Gene Lists
Set type: genes associated with a disease
Resource: https://amp.pharm.mssm.edu/geneshot/

Genes (100):
- SALL4 (spalt like transcription factor 4)
- EGF (epidermal growth factor)
- ERBB2 (erb-b2 receptor tyrosine kinase 2)
- FGF2 (fibroblast growth factor 2)
- CDKN1A (cyclin dependent kinase inhibitor 1A)
- TCF3 (transcription factor 3)
- EGFR (epidermal growth factor receptor)
- SHH (sonic hedgehog signaling molecule)
- E2F1 (E2F transcription factor 1)
- CDK4 (cyclin dependent kinase 4)
- VIP (vasoactive intestinal peptide)
- SRY (sex determining region Y)
- C2 (complement C2)
- PRC1 (protein regulator of cytokinesis 1)
- SRC (SRC proto-oncogene, non-receptor tyrosine kinase)
- HCCS (holocytochrome c synthase)
- BAX (BCL2 associated X, apoptosis regulator)
- SP3 (Sp3 transcription factor)
- TERT (telomerase reverse transcriptase)
- DNMT1 (DNA methyltransferase 1)
- WT1 (WT1 transcription factor)
- BAD (BCL2 associated agonist of cell death)
- MEF2C (myocyte enhancer factor 2C)
- TTPA (alpha tocopherol transfer protein)
- LIF (LIF interleukin 6 family cytokine)
- NGF (nerve growth factor)
- GPI (glucose-6-phosphate isomerase)
- CD34 (CD34 molecule)
- RARS1 (arginyl-tRNA synthetase 1)
- POU5F1 (POU class 5 homeobox 1)
- PBX1 (PBX homeobox 1)
- PCNA (proliferating cell nuclear antigen)
- F9 (coagulation factor IX)
- APC (APC regulator of Wnt signaling pathway)
- EPCAM (epithelial cell adhesion molecule)
- CD4 (CD4 molecule)
- CDK2 (cyclin dependent kinase 2)
- TEC (tec protein tyrosine kinase)
- FOS (Fos proto-oncogene, AP-1 transcription factor subunit)
- PGC (progastricsin)
- SOX2 (SRY-box transcription factor 2)
- STAT3 (signal transducer and activator of transcription 3)
- APP (amyloid beta precursor protein)
- CASP3 (caspase 3)
- FAS (Fas cell surface death receptor)
- CYP26A1 (cytochrome P450 family 26 subfamily A member 1)
- NODAL (nodal growth differentiation factor)
- APRT (adenine phosphoribosyltransferase)
- MAP2 (microtubule associated protein 2)
- GATA6 (GATA binding protein 6)
- WNT3A (Wnt family member 3A)
- NANOG (Nanog homeobox)
- TFAP2C (transcription factor AP-2 gamma)
- PAX3 (paired box 3)
- CA2 (carbonic anhydrase 2)
- GPC3 (glypican 3)
- NKX2-5 (NK2 homeobox 5)
- GLI1 (GLI family zinc finger 1)
- TFAP2A (transcription factor AP-2 alpha)
- DNMT3B (DNA methyltransferase 3 beta)
- WNT3 (Wnt family member 3)
- AFP (alpha fetoprotein)
- MKI67 (marker of proliferation Ki-67)
- IGF2 (insulin like growth factor 2)
- GFAP (glial fibrillary acidic protein)
- CRIPTO (cripto, EGF-CFC family member)
- GATA4 (GATA binding protein 4)
- TP53 (tumor protein p53)
- EGR1 (early growth response 1)
- HLA-A (major histocompatibility complex, class I, A)
- CEACAM5 (CEA cell adhesion molecule 5)
- CDKN1B (cyclin dependent kinase inhibitor 1B)
- MYC (MYC proto-oncogene, bHLH transcription factor)
- TNF (tumor necrosis factor)
- MDM2 (MDM2 proto-oncogene)
- SP1 (Sp1 transcription factor)
- BMP2 (bone morphogenetic protein 2)
- BMP4 (bone morphogenetic protein 4)
- ASCL1 (achaete-scute family bHLH transcription factor 1)
- MOS (MOS proto-oncogene, serine/threonine kinase)
- SOX17 (SRY-box transcription factor 17)
- WNT1 (Wnt family member 1)
- CD44 (CD44 molecule (IN blood group))
- CCND2 (cyclin D2)
- MYB (MYB proto-oncogene, transcription factor)
- DMRT1 (doublesex and mab-3 related transcription factor 1)
- FGF4 (fibroblast growth factor 4)
- ALPP (alkaline phosphatase, placental)
- NES (nestin)
- PAX6 (paired box 6)
- CDX2 (caudal type homeobox 2)
- CTNNB1 (catenin beta 1)
- GDF3 (growth differentiation factor 3)
- RARA (retinoic acid receptor alpha)
- CCNB1 (cyclin B1)
- GAN (gigaxonin)
- PTH (parathyroid hormone)
- KIT (KIT proto-oncogene, receptor tyrosine kinase)
- HPRT1 (hypoxanthine phosphoribosyltransferase 1)
- GAL (galanin and GMAP prepropeptide)
